SPIB (Spi-B transcription factor)
Homo sapiens, ChEA3, GTEx co-expression library

Content: the 300 genes whose expression follows the factor's most closely across GTEx samples

Co-expressed genes (298):
PAX5, ZC3H12D, STAP1, WDFY4, CD79A, TNFRSF13C, CLEC17A, LINC00996, POU2AF1, MCOLN2, LINC01215, TLR10, P2RY10, CCR6, FCRLA, MAP4K1, SLAMF7, TNFRSF13B, POU2F2, PNOC, IRF8, SIT1, NUP210, PLCG2, TNF,
IKZF3, LTA, TMEM156, BTLA, FCRL5, SLAMF1, LY75, CD27, SP140, IRF5, CD48, TCL1A, EBI3, CLECL1, IL21R, TLR7, LPXN, SPN, MIR155HG, FCER2, NFKBIE, LINC00426, FCMR, CD70, BTK,
IRF4, CD80, RHOH, SLAMF6, BLK, BFSP2, NAPSB, TNFSF11, CNR2, CLEC2D, MIR5195, OAS2, CD226, HLA-DQA1, CCR7, BLNK, PIM2, LINC01480, HLA-DOA, MIR3142HG, TNFRSF17, MS4A1, HLA-DOB, SCIMP, IRAG2,
TMSB4X, CD40, CD180, CD79B, GPR55, SAILR, IFIH1, FAM30A, GRAP, ADGRG5, CDC42SE2, XXYLT1-AS2, DOCK2, P2RY8, PLEKHG7, APOBEC3G, ITGA4, BIRC3, SCARNA9, IL23R, TNFRSF8, TNFSF9, APOBEC3D, MCM5, ITGB7,
PSMB9, CD52, EED, LINC00158, MCM2, GPR15, HLA-DRA, GLYATL1B, SEPTIN6, EAF2, PTPN6, CD19, MYO1G, IFNA2, BORA, SEMA7A, CENPM, PARP15, APOBEC3H, TMEM131L, PRAMENP, CSTF3-DT, BCAS4, WNT10A, TRAF1,
TSPAN33, HVCN1, MYBL2, GPR174, RFX5, APOBEC3F, CARD11, LGALS14, PIF1, AICDA, FCRL4, ZNF878, SASH3, PTPN22, CLNK, ATAD5, FAM111B, CD22, EML2-AS1, TMPO, HSH2D, BATF, ABRACL, LINC01307, CIITA,
CSK, LMNB1, CD74, OAS1, LINC01732, CXCR3, STK4, PSMB8, IL9R, LINC02539, HCP5, RUMY4, GNGT2, PSMB10, LY86, ZCCHC7, MOB1A, HLA-DPB2, CEPT1, TNFAIP8, LINC00926, RRM2, SIDT1, HLA-DQB1, CD37,
LINC01694, AURKB, CR2, BFSP2-AS1, CCNI2, CCR8, VOPP1, TTC24, SH3KBP1, PTPRCAP, PIK3CD-AS2, MKI67, NCAPD2, LRRK1, LINC01781, DRAM2, LGALS9, TMC8, DEPDC1B, LILRB1, LINC01056, EDEM1, ANGPTL6, LINC01800, IL4I1,
HLA-DPA1, DUSP2, TMEM277P, PLAC8, TTF2, GCSAM, LAX1, SGO1, RUMY2, OAS3, ESCO2, HLA-DMB, TAP1, MTFR2, LINC01934, VPREB3, CYTH1, MIR3681HG, UBE2J1, ZNF318, PCNA, STAT1, RUFY4, NEUROG2, POLD1,
OSTN-AS1, CD86, NRROS, NCKAP1L, NLRC3, LINC01749, IFI44L, MIXL1, NUSAP1, TMC6, HELLS, TRAF3, PIK3CD, PLEK, GVINP1, RAD54B, CERKL, ENTPD1, PMAIP1, ORC1, POLQ, IFNG-AS1, HMGB2, PDCD1, TIFA,
RAD51AP1, FANCD2, RUNX3, AIM2, STIL, SKAP1, CDT1, DLGAP4-AS1, MCM3, B3GNT2, APOBEC3C, MOB3A, IL2RA, KBTBD8, BAX, PSME2, CCL22, UBL7-DT, EPSTI1, BMF, AP1S3, ZNF107, NIBAN3, LINC01684, E2F7,
HMHB1, TYMS, CD84, CXCR5, PSME1, TEC, TSPOAP1-AS1, PIK3AP1, HMSD, CENPK, GINS2, MEF2B, EIF2AK2, RINL, TRIM14, HMX3, HAUS8, TRIM22, RUBCNL, ARID3A, HLA-F, RAVER1, ZNF724
